Organism: Saccharomyces cerevisiae S288C
Source: Alliance of Genome Resources disease annotations
Evidence codes: IEA electronic annotation; ISS sequence or structural similarity

Associated genes (18):
- ENO1 (phosphopyruvate hydratase ENO1): marker via orthology, IEA based on ENO2 (Hsa)
- LCB5 (sphinganine kinase LCB5): marker via orthology, IEA based on Sphk1 (Rno)
- ERR1 (phosphopyruvate hydratase ERR1): marker via orthology, IEA based on ENO2 (Hsa)
- RAS2 (Ras family GTPase RAS2): implicated via orthology, IEA based on Ras85D (Dme)
- LCB4 (sphinganine kinase LCB4): marker via orthology, IEA based on Sphk1 (Rno)
- MGT1 (methylated-DNA--protein-cysteine methyltransferase): implicated via orthology, IEA based on MGMT (Hsa)
- ERR3 (phosphopyruvate hydratase ERR3): marker via orthology, IEA based on ENO2 (Hsa)
- NAP1 (histone chaperone NAP1): marker via orthology, IEA based on NAP1L1 (Hsa)
- ERS1 (cystinosin-like protein ERS1): implicated, ISS based on SLC16A1 (Hsa) PMID:25860149
- HSP82 (Hsp90 family chaperone HSP82): implicated via orthology, IEA based on Hsp90aa1 (Rno)
- SRO7 (Rab GTPase-binding protein SRO7): implicated via orthology, IEA based on l(2)gl (Dme)
- RAS1 (Ras family GTPase RAS1): implicated via orthology, IEA based on Ras85D (Dme)
- ENO2 (phosphopyruvate hydratase ENO2): marker via orthology, IEA based on ENO2 (Hsa)
- ERR2 (phosphopyruvate hydratase ERR2): marker via orthology, IEA based on ENO2 (Hsa)
- LAP2 (bifunctional aminopeptidase/epoxide hydrolase): marker via orthology, IEA based on Lta4h (Rno)
- HSC82 (Hsp90 family chaperone HSC82): implicated via orthology, IEA based on Hsp90aa1 (Rno)
- SRO77 (putative Rab GTPase-binding protein SRO77): implicated via orthology, IEA based on l(2)gl (Dme)
- HMX1 (Hmx1p): implicated via orthology, IEA based on HMOX1 (Hsa)

Further genes annotated to more specific terms (269):
AAD10, AAD14, AAD3, AAD4, AAT2, ABF2, ADE4, ADE6, ADK2, ADP1, AI4, AI5_ALPHA, ALD2, ALD3, ALD4, ALD5, ALD6, ALY1, ALY2, AMD1, APC2, APT1, APT2, ARA1, ARC35,
ARE1, ARE2, ARG1, ARG3, ARG4, ASN1, ASN2, ATP4, ATP5, AVT5, BCK1, BDF1, BDF2, BET1, BOR1, BPT1, BUD2, CAK1, CAR1, CCC2, CDC14, CDC15, CDC21, CDC28, CDC73,
CEF1, CLA4, CLB1, CLB2, CLB3, CLB4, CLB5, CLB6, CLD1, CMP2, CNA1, COX1, COY1, CPA2, CPR1, CPR3, CRM1, CSE4, CSR2, CTA1, CTF4, CTK1, CTT1, CYC1, CYC7,
CYC8, DAL80, DBP1, DED1, DIA3, DIP2, DIT2, ECM18, ECM21, ECM38, ECO1, EFT1, EFT2, ERG13, ERG5, ERV46, EST2, FKH1, FMS1, FRQ1, FUS3, GAT1, GCN5, GCY1, GIS1,
GLR1, GPX1, GPX2, GRE3, GTT2, GUA1, GZF3, HDA1, HEM15, HNT2, HOG1, HRR25, HSH155, HSH49, HYM1, HYP2, HYR1, ICT1, IDP1, IDP2, IDP3, IPL1, IQG1, IRE1, ISU1,
ISU2, IZH1, IZH2, IZH3, JHD1, JHD2, KEX2, KSS1, LAG1, LDB19, LSB1, LST7, MCD1, MCM1, MCM7, MET12, MET13, MIP1, MLH1, MLH2, MPS1, MRK1, MRL1, MSH2, MSN5,
MTD1, MUP1, MUP3, NMA111, NOP13, NPL3, NSR1, NUF2, OGG1, OLI1, OSH2, OSH3, PAC1, PBS2, PHO11, PHO12, PHO23, PHO3, PHO5, PHO8, PIN3, PKC1, PLC1, POL2, POL30,
PRE3, PRP45, PRY1, PRY2, PTP1, PTP3, PXR1, RAD10, RAD26, RAD3, RAD4, RAD50, RAD52, RGS2, RIM11, RIM8, RLI1, RNR2, RNR4, RNY1, ROD1, ROG3, RPD3, RPH1, RRI1,
RRS1, RSC1, RSC2, RSC8, SAM4, SAS2, SCH9, SDP1, SET2, SFH1, SFT1, SKM1, SMB1, SMC2, SMC3, SME1, SNF2, SNF5, SNU114, SNU66, SOD2, SPE1, SPO14, SSA1, SSA2,
SSA3, SSA4, STE20, STE6, STE7, STH1, STP22, SWH1, SWI3, SWT21, TEL1, TEP1, TIM44, TOP2, TOR1, TOR2, TPK1, TPK2, TPK3, TPM1, TRE1, TRE2, TSC11, URA2, UTP10,
UTP23, VPS30, VPS70, VPS73, VPS75, VVS1, YBR053C, YCF1, YDC1, YJL070C, YJR096W, YME1, YNG2, YNK1, YPC1, YPK1, YPK2, YPR1, ZWF1

Disease: adenocarcinoma
A carcinoma that has material basis in abnormally proliferating cells, derives from epithelial cells, which originate in glandular tissue.
Identifier: DOID:299
Synonyms: adenocarcinomas; basal cell adenocarcinoma; basal cell adenocarcinomas; oxyphilic adenocarcinoma; oxyphilic adenocarcinomas
Parent terms: is a carcinoma
Child terms with annotated genes: colorectal adenocarcinoma (40); large intestine adenocarcinoma (22); thyroid gland adenocarcinoma (17); pancreatic endocrine carcinoma (3); prostate adenocarcinoma (17); endometrial adenocarcinoma (8); cystadenocarcinoma (4); papillary adenocarcinoma (14); breast adenocarcinoma (2); gallbladder adenocarcinoma (1); choriocarcinoma (1); cervical adenocarcinoma (2); gastric adenocarcinoma (14); lung adenocarcinoma (36); pancreatic adenocarcinoma (25); renal cell carcinoma (71); bile duct adenocarcinoma (30); small intestine adenocarcinoma (2); esophagus adenocarcinoma (7); hepatocellular carcinoma (139); Ductal Carcinoma (46)
